# glucuronosyl-N-acetylglucosaminyl-proteoglycan 4-alpha-N-acetylglucosaminyltransferase activity

Organism: Rattus norvegicus
Source: Gene Ontology annotations
Aspect: molecular function
Evidence codes: IEA electronic annotation; ISO sequence orthology

Catalysis of the reaction: 3-O-{[(1->4)-beta-D-GlcA-(1->4)-alpha-D-GlcNAc](n)-(1->4)-beta-D-GlcA-(1->3)-beta-D-Gal-(1->3)-beta-D-Gal-(1->4)-beta-D-Xyl}-L-seryl-[protein] + UDP-N-acetyl-alpha-D-glucosamine = 3-O-{alpha-D-GlcNAc-[(1->4)-beta-D-GlcA-(1->4)-alpha-D-GlcNAc](n)-(1->4)-beta-D-GlcA-(1->3)-beta-D-Gal-(1->3)-beta-D-Gal-(1->4)-beta-D-Xyl}-L-seryl-[protein] + H+ + UDP.

Genes annotated directly (3):
- Ext2 (exostosin glycosyltransferase 2): enables, IEA; ISO
- Ext1 (exostosin glycosyltransferase 1): contributes to, IEA; ISO | enables, IEA; ISO
- Extl1 (exostosin-like glycosyltransferase 1): enables, IEA; ISO

Identifier: GO:0050508
Synonyms: glucuronosyl-N-acetylglucosaminyl-proteoglycan 4-a-N-acetylglucosaminyltransferase activity
Parent terms: is a acetylglucosaminyltransferase activity
